Set: REACTOME_HEPARAN_SULFATE_HEPARIN_HS_GAG_METABOLISM
Species: Mus musculus
Database: MSigDB 2026.2.Mm, Reactome pathways
Description: Heparan sulfate/heparin (HS-GAG) metabolism
Exact source: R-MMU-1638091

Members (39):
- Agrn (agrin)
- Ctsl (cathepsin L)
- Ext1 (exostosin glycosyltransferase 1)
- Ext2 (exostosin glycosyltransferase 2)
- Extl2 (exostosin-like glycosyltransferase 2)
- Extl3 (exostosin-like glycosyltransferase 3)
- Gpc1 (glypican 1)
- Gpc2 (glypican 2 cerebroglycan)
- Gpc3 (glypican 3)
- Gpc4 (glypican 4)
- Gpc5 (glypican 5)
- Gpc6 (glypican 6)
- Hgsnat (heparan-alpha-glucosaminide N-acetyltransferase)
- Hpse (heparanase)
- Hpse2 (heparanase 2)
- Hs2st1 (heparan sulfate 2-O-sulfotransferase 1)
- Hs3st1 (heparan sulfate (glucosamine) 3-O-sulfotransferase 1)
- Hs3st2 (heparan sulfate (glucosamine) 3-O-sulfotransferase 2)
- Hs3st3a1 (heparan sulfate (glucosamine) 3-O-sulfotransferase 3A1)
- Hs3st3b1 (heparan sulfate (glucosamine) 3-O-sulfotransferase 3B1)
- Hs3st4 (heparan sulfate (glucosamine) 3-O-sulfotransferase 4)
- Hs3st5 (heparan sulfate (glucosamine) 3-O-sulfotransferase 5)
- Hs3st6 (heparan sulfate (glucosamine) 3-O-sulfotransferase 6)
- Hs6st1 (heparan sulfate 6-O-sulfotransferase 1)
- Hs6st2 (heparan sulfate 6-O-sulfotransferase 2)
- Hs6st3 (heparan sulfate 6-O-sulfotransferase 3)
- Ids (iduronate 2-sulfatase)
- Idua (iduronidase, alpha-L)
- Naglu (alpha-N-acetylglucosaminidase (Sanfilippo disease IIIB))
- Ndst1 (N-deacetylase/N-sulfotransferase (heparan glucosaminyl) 1)
- Ndst2 (N-deacetylase/N-sulfotransferase (heparan glucosaminyl) 2)
- Ndst3 (N-deacetylase/N-sulfotransferase (heparan glucosaminyl) 3)
- Ndst4 (N-deacetylase/N-sulfotransferase (heparin glucosaminyl) 4)
- Sdc1 (syndecan 1)
- Sdc2 (syndecan 2)
- Sdc3 (syndecan 3)
- Sdc4 (syndecan 4)
- Sgsh (N-sulfoglucosamine sulfohydrolase (sulfamidase))
- Slc35d2 (solute carrier family 35, member D2)
